Organism: Mus musculus
Source: Gene Ontology annotations
Aspect: biological process
Evidence codes: IDA direct assay; IEA electronic annotation; IGI genetic interaction; IMP mutant phenotype; ISO sequence orthology; ISS sequence or structural similarity

Genes annotated directly (8):
- Anxa2 (annexin A2): involved in, IEA
- Atp6ap1 (ATPase, H+ transporting, lysosomal accessory protein 1): involved in, IMP PMID:22467241
- Ca2 (carbonic anhydrase 2): involved in, ISO; IEA
- Foxp1 (forkhead box P1): involved in, ISS; ISO
- Lrrk1 (leucine-rich repeat kinase 1): acts upstream of or within, IGI with Src PMID:23526378; IMP PMID:23526378
- Pafah1b1 (platelet-activating factor acetylhydrolase, isoform 1b, subunit 1): acts upstream of or within, IMP (results in development of osteoclast) PMID:22073305
- Src (src proto-oncogene, non-receptor tyrosine kinase): acts upstream of or within, IGI with Lrrk1 PMID:23526378
- Tnfsf11 (tumor necrosis factor (ligand) superfamily, member 11): acts upstream of or within, IDA PMID:21841309

Further genes annotated to more specific terms (2):
Fam20c, P2rx5

GO term: osteoclast development
The process whose specific outcome is the progression of a osteoclast from its formation to the mature structure. Cell development does not include the steps involved in committing a cell to a specific fate. An osteoclast is a specialized phagocytic cell associated with the absorption and removal of the mineralized matrix of bone tissue.
Identifier: GO:0036035
Synonyms: osteoclast cell development
Parent terms: is a myeloid cell development; is a bone cell development; part of osteoclast differentiation
Child terms with annotated genes: osteoclast maturation (2)
